Organism: Homo sapiens
Source: Harmonizome dataset TargetScan Predicted Nonconserved microRNA Targets
Set type: microRNA
Association: target gene-microRNA associations predicted using nonconserved miRNA seed sequences
Measurement: association by computational motif search

Genes (265):
TOMM5, SIGLEC12, C19orf18, DAAM1, RCN1, PIGM, OSMR, SS18, TCF4, TEX15, SYNJ2, SKAP2, RGS12, CCDC141, CCNC, FANCD2, WFDC10B, DICER1, MID1, RFWD3, CYP7B1, TM9SF1, KNSTRN, GUCY1B1, SRSF6,
SACK1D, PNMA1, NEDD4, NIBAN1, CD36, POLR2C, ZNF75A, ZNF808, FAM124A, PHF2, SLC25A48, ENDOD1, AKT3, ITGB2, SYK, CNIH3, TMEM87A, NLGN4Y, NLGN4X, RBM26, CNST, COL5A1, CEACAM7, NAV2, SERF1A,
C19orf53, MEGF9, GMPPB, CEP57, DNAJC5G, FOXA3, ASCC3, TREML4, SERF1B, OR7A5, CIMIP2B, TOMM7, CPT1A, CCDC180, DAB1, KCNJ3, SNX18, ST6GAL2, CST9L, MON2, RELCH, POFUT2, CROT, CDC123, PSME3IP1,
MYD88, SPOUT1, FOXJ2, SLCO1A2, SEMA4F, NUP205, ZNF33A, UNC5C, SYNGAP1, SIGLEC14, CRNN, ZNF528, KDR, TMTC2, BTN2A2, USP3, EXOC2, KRTAP10-7, SMARCC2, PPP1R3F, EML4, ZNF701, COLGALT1, CHAC1, SLMAP,
NEK7, RNF4, TUT7, RBM14, IL3, ANKRD34C, PDCD2, KANSL3, IL33R, SEC14L4, ZNF564, MASP1, SRPK2, GADL1, CCDC47, TRIM65, ERC2, BMP3, FCRL4, TMEM116, C8orf88, ARHGEF40, H2AJ, MRPL22, MAK,
CALCOCO1, MMP24, NRXN3, CAPN2, ZNF304, LMX1A, DGKD, SETD5, HOOK1, KIAA0232, PRDM9, SZT2, GUCD1, TRAPPC10, HS6ST3, APRG1, BMPR2, RAB35, GLIPR1, TRIM39, PDE8A, PLEKHO2, ZNF680, CCDC97, ABCG5,
VEZF1, LPCAT1, PPP1R3B, ETS2, EXOSC6, PIP4P2, LSM8, ANKRD65, TMEM209, CSRNP1, B3GAT2, CTSO, NPTXR, SLC7A6, FOXN1, SNHG28, PPP1R37, UVRAG, TNK2, TXNRD1, MAP3K2, DLX3, MYO5A, GNAL, FSTL4,
RHBDD1, DDX47, PLA2G4D, TMEM119, FAM177A1, OVOL1, GRIA4, NAA50, MANSC1, KIF6, MYCL, NOL8, NKAIN1, CLCC1, CTDSP1, PEF1, GRAMD4, CDKN1B, MCFD2, LRRC55, PBDC1, DRD2, KLHDC10, CYP4F22, OR9Q1,
HEMK2, SRPK1, SLC30A4, ZNF22-AS1, TNS1, INSL4, NCKAP5, CISH, TEX101, MTRNR2L6, MTRNR2L7, MTURN, PTGER3, PCMTD2, EPHA8, TP53TG3B, DHDDS, DPP6, GOSR2, MARCHF8, TMEM108, STK38L, PEX19, EYA4, TP53TG3,
ZKSCAN8, ACAP2, LBH, CA8, AK4, SPATS2L, SERAC1, DCUN1D2, WNT16, PGLS, SGMS2, MED19, SGO2, UBE2D1, ZNF594, ERBB3, IQGAP2, EIF4A1, RYBP, SLC2A3, LINC03042, SLC2A14, ATP1B4, NOX4, KCNMB4,
ELAVL3, ERAS, MTRNR2L10, METTL16, USP31, SUPT7L, AFAP1, PCYOX1, PSAP, DAPK2, SGK1, MTRNR2L3, KDM2A, MSTO1, TTC23

Gene list: hsa-miR-2964a-5p
Link: http://www.targetscan.org/cgi-bin/targetscan/vert_70/targetscan.cgi?mirg=hsa-miR-2964a-5p
